Gene list: Nonaka Myopathy
Species: Homo sapiens
Database: Harmonizome dataset DisGeNET Gene-Disease Associations
Link: https://www.disgenet.org/browser/0/1/0/C1853926
Set type: disease
Association: gene-disease associations curated from genetic association studies
Measurement: genetic association by data aggregation from genome-wide association and other genetic association studies

Genes (131):
- CLTA (clathrin light chain A)
- DECR1 (2,4-dienoyl-CoA reductase 1)
- CXCL8 (C-X-C motif chemokine ligand 8)
- DES (desmin)
- SNAI1 (snail family transcriptional repressor 1)
- AKT1 (AKT serine/threonine kinase 1)
- TP53 (tumor protein p53)
- MUC5AC (mucin 5AC, oligomeric mucus/gel-forming)
- PRKCB (protein kinase C beta)
- PRL (prolactin)
- NPY (neuropeptide Y)
- MYH6 (myosin heavy chain 6)
- ACTA1 (actin alpha 1, skeletal muscle)
- NOD1 (nucleotide binding oligomerization domain containing 1)
- VCP (valosin containing protein)
- EDN1 (endothelin 1)
- ADCYAP1R1 (ADCYAP receptor type I)
- SHBG (sex hormone binding globulin)
- PAFAH1B1 (platelet activating factor acetylhydrolase 1b regulatory subunit 1)
- SLC16A4 (solute carrier family 16 member 4)
- ACTN2 (actinin alpha 2)
- AIP (AHR interacting HSP90 co-chaperone)
- C5AR1 (complement C5a receptor 1)
- SF3B1 (splicing factor 3b subunit 1)
- APLN (apelin)
- FGF2 (fibroblast growth factor 2)
- LEP (leptin)
- TRPV1 (transient receptor potential cation channel subfamily V member 1)
- TLR1 (toll like receptor 1)
- PAK1 (p21 (RAC1) activated kinase 1)
- MYD88 (MYD88 innate immune signal transduction adaptor)
- HCRT (hypocretin neuropeptide precursor)
- ATP7A (ATPase copper transporting alpha)
- GRHL3 (grainyhead like transcription factor 3)
- ICAM1 (intercellular adhesion molecule 1)
- PLAAT4 (phospholipase A and acyltransferase 4)
- VIPR2 (vasoactive intestinal peptide receptor 2)
- RAC1 (Rac family small GTPase 1)
- FGF13 (fibroblast growth factor 13)
- FGFR4 (fibroblast growth factor receptor 4)
- CASP3 (caspase 3)
- TET2 (tet methylcytosine dioxygenase 2)
- ACTR2 (actin related protein 2)
- IGFBP3 (insulin like growth factor binding protein 3)
- CFTR (CF transmembrane conductance regulator)
- TLR6 (toll like receptor 6)
- IL6 (interleukin 6)
- TPM2 (tropomyosin 2)
- PIP (prolactin induced protein)
- EGFR (epidermal growth factor receptor)
- TLR4 (toll like receptor 4)
- AGER (advanced glycosylation end-product specific receptor)
- MAPT (microtubule associated protein tau)
- SMOX (spermine oxidase)
- VDR (vitamin D receptor)
- MTA1 (metastasis associated 1)
- BACE2 (beta-secretase 2)
- PRRT2 (proline rich transmembrane protein 2)
- CAT (catalase)
- KLF6 (KLF transcription factor 6)
- RENBP (renin binding protein)
- SERPINE1 (serpin family E member 1)
- CASP9 (caspase 9)
- DNAJB6 (DnaJ heat shock protein family (Hsp40) member B6)
- ADM (adrenomedullin)
- PTEN (phosphatase and tensin homolog)
- PRNP (prion protein (Kanno blood group))
- SQSTM1 (sequestosome 1)
- YWHAE (tyrosine 3-monooxygenase/tryptophan 5-monooxygenase activation protein epsilon)
- IGF1 (insulin like growth factor 1)
- SCN11A (sodium voltage-gated channel alpha subunit 11)
- ESR2 (estrogen receptor 2)
- CYP11A1 (cytochrome P450 family 11 subfamily A member 1)
- AGRP (agouti related neuropeptide)
- RPS6KB1 (ribosomal protein S6 kinase B1)
- BACE1 (beta-secretase 1)
- EGF (epidermal growth factor)
- SCT (secretin)
- FOLH1 (folate hydrolase 1)
- CYP17A1 (cytochrome P450 family 17 subfamily A member 1)
- KIR2DL3 (killer cell immunoglobulin like receptor, two Ig domains and long cytoplasmic tail 3)
- ANGPT1 (angiopoietin 1)
- ASXL1 (ASXL transcriptional regulator 1)
- HNRNPA2B1 (heterogeneous nuclear ribonucleoprotein A2/B1)
- HCRTR1 (hypocretin receptor 1)
- CHST3 (carbohydrate sulfotransferase 3)
- CYP2C19 (cytochrome P450 family 2 subfamily C member 19)
- DUSP2 (dual specificity phosphatase 2)
- MOK (MOK protein kinase)
- MME (membrane metalloendopeptidase)
- ACTB (actin beta)
- NFKB1 (nuclear factor kappa B subunit 1)
- TNF (tumor necrosis factor)
- SIGMAR1 (sigma receptor chaperone 1)
- PTHLH (parathyroid hormone like hormone)
- ROBO3 (roundabout guidance receptor 3)
- SIRT2 (sirtuin 2)
- CYP2D6 (cytochrome P450 family 2 subfamily D member 6 (gene/pseudogene))
- TNNT1 (troponin T1, slow skeletal type)
- RIGI (RNA sensor RIG-I)
- APP (amyloid beta precursor protein)
- CD44 (CD44 molecule (IN blood group))
- POMC (proopiomelanocortin)
- GNE (glucosamine (UDP-N-acetyl)-2-epimerase/N-acetylmannosamine kinase)
- TAC1 (tachykinin precursor 1)
- DAG1 (dystroglycan 1)
- GNRH1 (gonadotropin releasing hormone 1)
- ESR1 (estrogen receptor 1)
- MYOT (myotilin)
- MMP2 (matrix metallopeptidase 2)
- ADIPOQ (adiponectin, C1Q and collagen domain containing)
- LIF (LIF interleukin 6 family cytokine)
- SFRP1 (secreted frizzled related protein 1)
- DCN (decorin)
- SST (somatostatin)
- FN1 (fibronectin 1)
- PRKCA (protein kinase C alpha)
- PSMG1 (proteasome assembly chaperone 1)
- CAV3 (caveolin 3)
- ODC1 (ornithine decarboxylase 1)
- CDH5 (cadherin 5)
- SLC16A3 (solute carrier family 16 member 3)
- PRDX4 (peroxiredoxin 4)
- PTTG1 (PTTG1 regulator of sister chromatid separation, securin)
- PDGFRB (platelet derived growth factor receptor beta)
- BMP2 (bone morphogenetic protein 2)
- CFP (complement factor properdin)
- MMP9 (matrix metallopeptidase 9)
- NCR1 (natural cytotoxicity triggering receptor 1)
- CRYAB (crystallin alpha B)
- IGFBP2 (insulin like growth factor binding protein 2)
